Organism: Drosophila melanogaster
Source: Alliance of Genome Resources curated wild-type expression

Genes expressed here (4):
- sna (snail): (embryonic stage 11, RNA in situ); (embryonic stage 12, RNA in situ)
- salm (spalt major): (embryonic stage 16, in situ reporter) PMID:17109838; (embryonic stage 12, in situ reporter) PMID:17109838; 5 more
- salr (spalt-related): (embryonic stage 11, RNA in situ); (embryonic stage 12, RNA in situ)
- CG9876 (uncharacterized protein): (embryonic stage 12, RNA in situ); (embryonic stage 11, RNA in situ)

Structure: oenocyte primordium
A 'whorl' of larval oenocyte precursors which forms transiently around each 'chordotonal precursor cell C1' during stage 11. It ceases to exist when these cells delaminate during stages 11 and 12.
Identifier: FBbt:00017020
Parent terms: is a developing embryonic structure; is a primordium; is a dorsal ectoderm derivative; part of late extended germ band embryo; part of dorsal closure embryo
